Transcription factor: ZNF835 (zinc finger protein 835)
Species: Homo sapiens
Database: ChEA3 tissue library, fibroblast
Content: genes co-expressed with the factor in samples of this tissue

Co-expressed genes (300):
LAIR1, NCKAP1L, SLC24A4, TSPAN10, ZFR2, GTF2IRD2, ANKRD30B, EFCAB12, SLC28A2, ANKRD62, NPHP1, MARCKSL1P2, ADGRF1, DDX25, E2F3P2, MRPS17P1, ADGRD2, SULT1C2, GPR137C, DNAL1, ZNF781, ODAD1, CCL16, NUGGC, TTI2,
ARGFXP1, SHF, ZNF556, CCDC24, ST8SIA1, ACOXL, DACT3, TCF23, OR51E2, AC098614.2, TMEM120B, ZNF3, PSPN, PCDHGB8P, SPIB, ZNF500, SLC1A6, H4C1, NOX5, ISCA1, AC111200.2, U91328.2, RTCA, H2BC3, ODAPH,
RP11-566K19.12, SLC16A10, XYLT2, LASP1NB, CD6, DAND5, ATG16L2, LNX2, ELAPOR1, C5AR2, TUBD1, ZNF90P3, ZNF382, ALDH8A1, GSTO2, RP11-333E13.4, NPAP1P3, ICA1L, ACSF2, DDX19A, HEMK1, H4C13, SEC22A, TXK, GPR4,
ZNF277, MATCAP2, ATP5PD, ZGLP1, AMT, AKIP1, BRIX1, SLC5A5, H2AC7, RP11-570L14.1, ZNF383, SLC11A1, ARGFX, C20orf144, KIAA0586, KCNMB4, CHAF1B, ZBTB25, H2AC12, VENTX, PRRG4, LGR6, TAF8, RP11-229P13.2, CTD-2369P2.10,
SCLY, OSBPL10, RP11-551L14.4, LILRA5, H4C16, AZU1, TMEM266, NPFFR1, ZSCAN5A, FBXO48, PGPEP1, YEATS2, SRARP, USE1, RP11-231P20.6, SLC15A1, PLA2G4D, PTCHD1, NOTCH4, TEDDM1, KIN, CCL28, ZNF674, WDR31, VTI1A,
S1PR3, HAMP, IKZF3, PLIN5, PLCD4, ANGPT2, PTCH2, TMEM130, BORCS8, DRC8, H2AC2P, OPRK1, BLTP3A, SPMIP5, FOXR2, VPS50, RAB37, GGT6, MOBP, CATSPERG, TVP23C, C2orf81, ZNF8, AL354828.1, H4C15,
SIAE, CTC-281F24.3, TTLL9, RPS6KA5, HS3ST2, H4C9, INMT, MKRN9P, SPAG7, NDUFB1, EPHA3, C3orf70, SCAND2P, TLCD2, ZNF321P, WDR97, H4C2, ASRGL1, CRX, GREB1, PPIE, KLHL2, DCX, ZNF284, PKD1L2,
TRIM73, H2AC15, CFAP97D1, PINLYP, PEX26, YWHAEP7, RP1-62D2.4, FUT2, ZNF665, ZNF19, TMEM107, DNAI4, TCF7L1, HMOX2, ING1, MIR9-1HG, NKAP, RP11-307A17.2, TDRD12, MPZL3, PTCH1, FCN1, RPLP0P2, CPT2, MICA,
ESR2, TRMT9B, AC016712.1, OR7D2, DOCK8, MIGA1, TMEM105, NMNAT1, KY, CDC5L, PTPN7, ZNF623, H4C11, ZNF557, KIF6, SATB2, SLFN12L, CLEC7A, PAAF1, GPR157, CCL22, GSTT1, RP13-198D9.4, INPP5B, H2BC11,
DAGLB, ANKS1B, CYP1A2, HNF1B, PRKN, CEP43, IGSF6, ABHD1, FAM221A, ZNF891, NDRG3, TMEM41A, RP1L1, RP11-386I23.1, RP11-586D19.1, MYH7B, RP11-483E23.2, H3C13, CNR2, H4C8, FCRL2, KIR3DX1, WBP2NL, MDM4, CCDC142,
ZNF638, CD84, ALG14, MS4A2, FRMPD3, CEACAM22P, DPP9, NLRP12, CFAP92, H2BC20P, MCF2L2, MZB1, SIGLEC10, TRIM58, INTS10, ZNF587, ATP7A, AC004386.4, H2BC15, PPIAL4G, RND1, H2AC4, MYLK3, ATP1A4, ADPRHL1,
AP1S3, SLC25A16, SLC51A, KB-1980E6.2, ACKR2, CA5A, LGI1, MEIOC, NCMAP, XPNPEP3, ZNF396, CREG2, ZNF793, SLC14A2, GP2, TSLIG3C, PCDHA4, CACNG8, CFAP107, TMPRSS11B, PLXDC1, TOR3A, YWHAQP5, RAB29, H4C5
